Curated Gene Ontology annotations of one organism
Evidence codes: EXP inferred from experiment; ISS sequence or structural similarity

acetylxylan esterase activity (molecular function, GO:0046555)
- lipA (Lipase A): enables, EXP PMID:23915965

triacylglycerol lipase activity (molecular function, GO:0004806)
- lipA: enables, EXP PMID:23915965

extracellular region (cellular component, GO:0005576)
- A0A1D8EJG8 (4-O-methyl-glucuronoyl methylesterase 1): located in, ISS

Organism: Sodiomyces alcalophilus
